# tissue regeneration

Organism: Danio rerio
Source: Gene Ontology annotations
Aspect: biological process
Evidence codes: IEA electronic annotation; IEP expression pattern; IMP mutant phenotype

The regrowth of lost or destroyed tissues.

Genes annotated directly (11):
- cdh2 (cadherin 2, type 1, N-cadherin (neuronal)): acts upstream of or within, IEP PMID:16205622
- pdgfba (platelet derived growth factor subunit Ba): acts upstream of or within, IEP PMID:16869712
- ttk (ttk protein kinase): involved in, IMP PMID:12399306
- notch2 (notch receptor 2): acts upstream of or within, IEP PMID:16205622
- gemin5 (gem nuclear organelle associated protein 5): acts upstream of or within, IMP PMID:32218991
- il11a (interleukin 11a): acts upstream of or within, IMP PMID:39516197
- gata3 (GATA binding protein 3): acts upstream of or within, IMP PMID:23168169
- ddx20 (DEAD-box helicase 20): acts upstream of or within, IMP PMID:32218991
- smn1 (survival of motor neuron 1, telomeric): acts upstream of or within, IMP PMID:32218991
- gap43 (growth associated protein 43): acts upstream of or within, IEP PMID:16205622
- runx1 (RUNX family transcription factor 1): acts upstream of or within, IMP PMID:32341028

Genes annotated directly: involved in, IEA (6):
apoda.1, apoda.2, mustn1a, mustn1b, ninj1, ninj2

Further genes annotated to more specific terms (79):
- acanb (aggrecan b)
- acvr1ba (activin A receptor type 1Ba)
- anxa1a (annexin A1a)
- ascl1a (achaete-scute family bHLH transcription factor 1a)
- axin1 (axin 1)
- bglap (bone gamma-carboxyglutamate protein)
- bmpr2a (bone morphogenetic protein receptor type 2a)
- cav1 (caveolin 1)
- ccn1 (cellular communication network factor 1)
- cdk9 (cyclin dependent kinase 9)
- chd4a (chromodomain helicase DNA binding protein 4a)
- col10a1a (collagen, type X, alpha 1a)
- ddx52 (DExD-box helicase 52)
- dkk1a (dickkopf WNT signaling pathway inhibitor 1a)
- dspa (desmoplakin a)
- dspb (desmoplakin b)
- erbb3b (erb-b2 receptor tyrosine kinase 3b)
- esco2 (establishment of sister chromatid cohesion N-acetyltransferase 2)
- ezh2 (enhancer of zeste 2 polycomb repressive complex 2 subunit)
- faf1 (Fas associated factor 1)
- fam53b (family with sequence similarity 53 member B)
- fgfr1a (fibroblast growth factor receptor 1a)
- fhl2b (four and a half LIM domains 2b)
- fynb (FYN proto-oncogene, Src family tyrosine kinase b)
- galnt2 (UDP-N-acetyl-alpha-D-galactosamine:polypeptide N-acetylgalactosaminyltransferase 2)
- ggt7 (gamma-glutamyltransferase 7)
- gja1b (gap junction protein alpha 1b)
- gmds (GDP-mannose 4,6-dehydratase)
- grb14 (growth factor receptor bound protein 14)
- hapln1a (hyaluronan and proteoglycan link protein 1a)
- hapln1b (hyaluronan and proteoglycan link protein 1b)
- hdac1 (histone deacetylase 1)
- hey2 (hes related family bHLH transcription factor with YRPW motif 2)
- hmmr (hyaluronan mediated motility receptor)
- hoxb13a (homeobox B13a)
- hoxc13a (homeobox C13a)
- hoxc13b (homeobox C13b)
- hspa8 (heat shock protein 8)
- igf1ra (insulin like growth factor 1a receptor)
- igf1rb (insulin like growth factor 1b receptor)
- il11ra (interleukin 11 receptor subunit alpha)
- il1b (interleukin 1, beta)
- insm1a (INSM transcriptional repressor 1a)
- jag1b (jagged canonical Notch ligand 1b)
- kdm6bb (lysine demethylase 6B b)
- krt5 (keratin 5)
- large1 (LARGE xylosyl- and glucuronyltransferase 1)
- larp7 (La ribonucleoprotein 7, transcriptional regulator)
- lef1 (lymphoid enhancer binding factor 1)
- lmo2 (LIM domain only 2 (rhombotin-like 1))
- lrp5 (low density lipoprotein receptor-related protein 5)
- msx1b (muscle segment homeobox 1b)
- mta2 (metastasis associated 1 family, member 2)
- nid2a (nidogen 2a (osteonidogen))
- notch1b (notch receptor 1b)
- pho (phoenix)
- pleca (plectin a)
- plecb (plectin b)
- pola2 (polymerase (DNA directed), alpha 2)
- pou5f3 (POU domain, class 5, transcription factor 3)
- prrx1b (paired related homeobox 1b)
- ptpra (protein tyrosine phosphatase receptor type A)
- rbbp4 (retinoblastoma binding protein 4)
- rbbp7 (RB binding protein 7, chromatin remodeling factor)
- scfd1 (sec1 family domain containing 1)
- scn8ab (sodium channel, voltage gated, type VIII, alpha subunit b)
- sema3d (sema domain, immunoglobulin domain (Ig), short basic domain, secreted, (semaphorin) 3D)
- serpinh1b (serpin peptidase inhibitor, clade H (heat shock protein 47), member 1b)
- sirt1 (sirtuin 1)
- sox2 (SRY-box transcription factor 2)
- stat3 (signal transducer and activator of transcription 3 (acute-phase response factor))
- tbx5a (T-box transcription factor 5a)
- tmem182a (transmembrane protein 182a)
- vdac3 (voltage-dependent anion channel 3)
- wnt16 (wingless-type MMTV integration site family, member 16)
- wnt4 (wingless-type MMTV integration site family, member 4)
- wnt5b (wingless-type MMTV integration site family, member 5b)
- yap1 (Yes1 associated transcriptional regulator)
- ybx1 (Y box binding protein 1)

Identifier: GO:0042246
Parent terms: is a regeneration; is a developmental growth; is a animal gross anatomical part developmental process
Child terms with annotated genes: fin regeneration (62); skeletal muscle tissue regeneration (3); cardiac muscle tissue regeneration (11); epithelium regeneration (11); bone regeneration (2)
